# MAP2K7 (mitogen-activated protein kinase kinase 7)

Organism: Homo sapiens
Source: KEA3, Cheng.KSIN library
Content: kinase-substrate interactions compiled by Cheng and colleagues

Substrates (17):
AK2, MAPK9, RUVBL2, MAPK10, HLCS, SRXN1, SAFB2, HCLS1, UBB, TRIM21, EXOSC5, FADD, MAPK8, ASAP3, MTA1, TMSB4XP8, ZYX
